MP_ABNORMAL_GLYCOSPHINGOLIPID_LEVEL
Mus musculus, MSigDB 2026.2.Mm, Mammalian Phenotype Ontology

any anomaly in the concentrations of glycosphingolipids, a subtype of glycolipids containing the amino alcohol sphingosine, in the body

Exact source: MP:0020194

Members (5):
- Slc9a6 (solute carrier family 9 (sodium/hydrogen exchanger), member 6)
- Hgsnat (heparan-alpha-glucosaminide N-acetyltransferase)
- Tecr (trans-2,3-enoyl-CoA reductase)
- Npc1 (NPC intracellular cholesterol transporter 1)
- St3gal5 (ST3 beta-galactoside alpha-2,3-sialyltransferase 5)
